Organism: Bos taurus
Source: Gene Ontology annotations
Aspect: biological process
Evidence codes: IEA electronic annotation

Genes annotated directly (1):
- SFTPC (surfactant protein C): involved in, IEA

Further genes annotated to more specific terms (5):
- BLOC1S6 (biogenesis of lysosomal organelles complex 1 subunit 6)
- GAA (alpha glucosidase)
- ODAD4 (outer dynein arm docking complex subunit 4)
- RAB3A (RAB3A, member RAS oncogene family)
- YWHAZ (tyrosine 3-monooxygenase/tryptophan 5-monooxygenase activation protein zeta)

GO term: respiratory gaseous exchange by respiratory system
The process of gaseous exchange between an organism and its environment. In plants, microorganisms, and many small animals, air or water makes direct contact with the organism's cells or tissue fluids, and the processes of diffusion supply the organism with dioxygen (O2) and remove carbon dioxide (CO2). In larger animals the efficiency of gaseous exchange is improved by specialized respiratory organs, such as lungs and gills, which are ventilated by breathing mechanisms.
Identifier: GO:0007585
Parent terms: is a multicellular organismal process
Child terms with annotated genes: respiratory system process (5)
